Phenotype: decreased endocytosis during vegetative growth
Species: Schizosaccharomyces pombe
Database: PomBase single-locus phenotype annotations
Description: A cellular process phenotype observed in the vegetative growth phase of the life cycle in which the occurrence of endocytosis is decreased. A phenotype may affect endocytosis of all cargoes, or of specific cargo such as a particular protein.
Identifier: FYPO:0000422
Synonyms: reduced actin-mediated endocytosis during vegetative growth; reduced endocytosis during vegetative growth
Parent terms: is a abnormal endocytosis during vegetative growth

Genes whose perturbation gives this phenotype (14):
- act1 (actin): cps8-188 (amino_acid_mutation, Not assayed or wild type, microscopy) PMID:16141239
- ank1 (ankyrin repeat-containing protein): ank1delta (deletion, microscopy) PMID:37531259; ank1-R17E (amino_acid_mutation, Not assayed or wild type, microscopy) PMID:37531259; ank1+ (wild_type, Overexpression, microscopy) PMID:37531259; 1 more
- arp2 (ARP2/3 actin-organizing complex actin-related protein subunit Arp2): arp2- (unknown, Not assayed or wild type, microscopy) PMID:16141239
- btn1 (battenin CLN3 family protein): btn1delta (deletion, microscopy) PMID:18346214
- bzz1 (diacylglycerol-binding protein Bzz1): bzz1delta (deletion, cell growth assay) PMID:21885283
- cdc15 (F-BAR domain protein Cdc15): cdc15delta (deletion, cell growth assay) PMID:21885283
- dip1 (endocytosis protein Dip1): dip1delta (deletion, microscopy) PMID:21620704
- end4 (clathrin adaptor End4): end4delta (deletion, microscopy) PMID:25422470; end4delta (deletion, microscopy) PMID:18346214; end4delta (deletion, microscopy) PMID:21832151
- fim1 (fimbrin): fim1delta (deletion, microscopy) PMID:20705466; fim1delta (deletion, microscopy) PMID:21832151
- myo1 (myosin I myo1): myo1delta (deletion, microscopy) PMID:19808887; myo1delta (deletion, microscopy) PMID:18346214; myo1delta (deletion, microscopy) PMID:21832151; 2 more
- sec3 (exocyst complex subunit Sec3): sec3-913 (amino_acid_mutation, Not assayed or wild type, microscopy) PMID:28765280
- shk1 (PAK-like kinase Shk1): orb2-34 (unknown, Not assayed or wild type, microscopy) PMID:39012625
- smn1 (SMN complex subunit Smn1/Gem1): tdSMN (fusion_or_chimera, Not assayed or wild type, microscopy) PMID:31927482
- wsp1 (actin assembly factor): wsp1delta (deletion, microscopy) PMID:21620704
